Drug targets in DrugBank (Homo sapiens), drug, status and target genes

4-Iodopyrazole (experimental): ADH1A, ADH1C, ADH1B
Fomepizole (approved): ADH1A, ADH1C, CAT, ADH1B
N-Cyclopentyl-N-Cyclobutylformamide (experimental): ADH1A
Cyclohexanol (experimental): ADH1B
N-Benzylformamide (experimental): ADH1B
N-Heptylformamide (experimental): ADH1B
(R)-N-(1-Methyl-Hexyl)-Formamide (experimental): ADH1C
2,3,4,5,6-Pentafluorobenzyl Alcohol (experimental): ADH1C
2,3-Difluorobenzyl Alcohol (experimental): ADH1C
2,4-Difluorobenzyl Alcohol 2,4-Difluoro-1-(Hydroxymethyl)Benzene (experimental): ADH1C
2-Ethoxyethanol (experimental): ADH1C
3-Butylthiolane 1-Oxide (experimental): ADH1C
5-beta-D-ribofuranosylnicotinamide adenine dinucleotide (experimental): ADH1C
Cpad (experimental): ADH1C
Cyclohexylformamide (experimental): ADH1C, ADH4
N-1-methylheptylformamide (experimental): ADH1C
N-Formylpiperidine (experimental): ADH1C
Para-Bromobenzyl Alcohol (experimental): ADH1C
Pyrazole (experimental): ADH1C, ESR1, ESR2
Trifluoroethanol (experimental): ADH1C, HRAS
12-Hydroxydodecanoic Acid (experimental): ADH5
S-Hydroxymethyl Glutathione (experimental): ADH5
5-[4-(DIMETHYLAMINO)PHENYL]-6-[(6-MORPHOLIN-4-YLPYRIDIN-3-YL)ETHYNYL]PYRIMIDIN-4-AMINE (experimental): ADK
7-(5-DEOXY-BETA-D-RIBOFURANOSYL)-5-IODO-7H-PYRROLO[2,3-D]PYRIMIDIN-4-AMINE (experimental): ADK
Bromotheophylline (approved): ADORA1
Capadenoson (status not stated): ADORA1
Derenofylline (status not stated): ADORA1
FK352B (status not stated): ADORA1
GW-493838 (status not stated): ADORA1
Naxifylline (status not stated): ADORA1
Neladenoson bialanate (status not stated): ADORA1
Peoniflorin (status not stated): ADORA1
Rolofylline (status not stated): ADORA1
Selodenoson (status not stated): ADORA1
Tecadenoson (status not stated): ADORA1
Trabodenoson (status not stated): ADORA1
4-{2-[(7-amino-2-furan-2-yl[1,2,4]triazolo[1,5-a][1,3,5]triazin-5-yl)amino]ethyl}phenol (experimental): ADORA2A, ADORA2B, ADORA1
8-chlorotheophylline (experimental): ADORA2A
Apadenoson (status not stated): ADORA2A
Atl146e (status not stated): ADORA2A
